# CENPB (centromere protein B)

Organism: Homo sapiens
Source: ChEA3 tissue library, ovary
Content: genes co-expressed with the factor in samples of this tissue

Co-expressed genes (300):
RP11-644F5.15 RP11-1166P10.6 PPP6R1 TMEM74B MICOS10-NBL1 TRIM26 ASS1P4 CEACAMP11 ZGPAT CHRNA3 LMAN1L FAM222A OPN1MW AC017104.4 GRIN1 TPT1P12 NEU2 LTO1 MRPL9P1 FTLP10 PES1P1 ANKRD54P1 ARL2BPP3 RPL19P20 DNM1P30
OR11Q1P RP11-349A22.2 SPMIP9 RP11-475I24.7 RABEPKP1 IPPKP1 RP11-497J7.2 OR5L1 RP1-20N18.4 RP11-640N20.6 RP11-96L14.8 ABCD1P4 AC079781.8 FAM234A OR4K3 RP11-434I12.5 RP11-12M9.3 RP11-440I14.4 RP11-528A10.1 GS1-388B5.4 OR8A2P RPS4XP4 RP11-545A16.3 RP11-261C10.7 AC125238.3
ZKSCAN7 RP11-74E24.2 MTCYBP11 KRT19P3 PSMC1P6 BNIP3P20 MTCO1P54 BRINP1 RBPMS2P1 EIF4BP8 CTRB2 RP11-529H20.3 KCNK16 RP4-614C10.5 FAM186B RP11-30M20.1 RP11-356O24.1 DUX4L34 ABC7-481722F1.1 HSDL1 OR6N1 CACNG2 IGSF21 RCC2P5 DLGAP4
RP11-298C3.2 SLC25A1P3 POLR2J4 TPRN FCER2 MAPK8IP2 PPP1R26P4 ARHGAP36 LRIT2 UBE2QL1 TAAR8 PKD2 ACP7 HSFX2 FKBP4P7 AC002985.3 TUBBP6 CTD-2550O8.7 RP11-109P14.2 ERICH4 PABPC1P13 H2BC16P DAGLA RP11-345J4.3 AC020983.5
EIF4A2P5 TSPY5P RPL26P19 PCGF6 AC004899.3 NACA2 TSGA10IP RP3-382I10.3 RP11-292B8.2 IGKV1D-12 NLK IL40 RP11-402P6.9 RP11-167N4.5 PSAT1P4 E2F1 HEXIM1 RP11-552J9.14 IQCE RP5-988G15.1 KLK2 DNAAF6 AP1B1 PLN MAPK14
CAPN15 AMZ2P1 GS1-590J6.2 TRADD RP11-820K3.2 ADH5P3 AC000077.2 CDH26 RP4-791K14.2 UNGP3 RPL7P22 RP11-347C12.3 LPAR5 TRGV9 HSPB9 AC068491.3 RAB15 RP11-542C16.2 AC090283.3 NOTO NARS1P2 ZBTB4 OR1F12P INKA2 PLA2G12AP1
LARP1BP2 YBX1P4 CTB-60B18.23 RBM8B CDK12 RP11-76E16.2 METRNL MAP3K11 A4GALT ST8SIA3 PPFIBP2 ABTB3 PHLDB3 ARID5A TRIM56 CD300LG HAND2 RP11-638L3.4 PRAMENP PPARGC1B FAM24A RNF113B CH17-125A10.1 RP11-10D7.5 TMBIM7P
AC064836.3 PROKR1 RPGR HOXC4 C5AR2 RP11-402L1.12 ST3GAL1P1 FOXA1 HEYL OR8B3 R3HCC1 AC136289.1 AK4P6 RP11-164C12.1 RP11-214N16.2 CNPY4 SHH RP11-390K5.1 OR4A21P RP11-81A22.5 PRSS40A PLA2G7 KRT80 RP11-561C5.4 NANOGP7
FAM163A C22orf15 RPL5P1 SART1 RAD54L2 CCNB3P1 XRCC3 CH17-60O17.7 CDCP2 TMEM191B HRH2 CCL15 TIGD3 YJU2 MOGAT3 CAMK2B OR4F16 OR4F29 SLC25A44 PRR9 RP11-434D2.9 KLF16 BRD7P6 TOP3A FBXO46
DDX3P3 RP11-86K22.1 BEND3P3 CTD-2542C24.2 TMIE RWDD4P1 CRX AUH RP11-56P9.8 ALG1L2 FMN1 OR9G9 DOCK8-AS1 RP3-359N14.1 STK35 LYPLA2P2 LYSMD4 CLEC11A IGKV2OR22-4 INSRR REG4 BCAT2 AGAP13P FOXD4L6 OGFOD3
APLN RP11-692E14.1 MBD1 ZSWIM7 RAG2 NMUR1 CHD3 MRPL10 PRUNE1P1 IQSEC3 PPP1R9B HOXC6 FEZ1 RP11-56P9.10 RP11-128B16.5 RAB5B TNR GARIN5A UBTF LHX5 KRT18P16 RP11-73M18.11 ABC7-42418200C9.1 SOST IGSF1
ABC13-47488600E17.1 SYBU ETV7 OGFR ALOXE3 EBPL CEACAM19 WDR31 ZFPM1 SETDB1 CTA-351J1.1 TCIRG1 ZNF677 CERKL RP11-54F2.1 MGC2752 NME3 FZR1 BLACE SLC7A5P1 BRDT EPHA6 CALHM2 GPRASP1 RP11-475I24.9
